Organism: Gallus gallus
Source: Gene Ontology annotations
Aspect: biological process
Evidence codes: IEA electronic annotation

Genes annotated directly (2):
- TRMT5 (tRNA methyltransferase 5): involved in, IEA
- TRMT10C: involved in, IEA

GO term: mitochondrial tRNA methylation
The posttranscriptional addition of methyl groups to specific residues in a mitochondrial tRNA molecule.
Identifier: GO:0070901
Parent terms: is a tRNA methylation; is a mitochondrial tRNA modification
